GO term: tRNA threonylcarbamoyladenosine modification
Species: Sus scrofa
Database: Gene Ontology annotations
Description: The attachment of a carbonyl group and a threonine to the amino group of the adenine residue immediately 3' of the anticodon, in tRNAs that decode ANN codons (where N is any base).
Identifier: GO:0002949
Synonyms: t6A biosynthesis; t6A biosynthetic process; t6A tRNA modification; threonylcarbamoyladenosine anabolism; threonylcarbamoyladenosine biosynthesis; threonylcarbamoyladenosine biosynthetic process
Parent terms: is a tRNA modification
Aspect: biological process
Evidence codes: IBA biological aspect of ancestor; IEA electronic annotation; ISS sequence or structural similarity

Genes annotated directly (5):
- GON7 (GON7 subunit of KEOPS complex): involved in, ISS; IEA
- OSGEP (O-sialoglycoprotein endopeptidase): involved in, IEA
- OSGEPL1 (O-sialoglycoprotein endopeptidase like 1): involved in, IEA
- TPRKB (TP53RK binding protein): involved in, IEA
- YRDC (yrdC N6-threonylcarbamoyltransferase domain containing): involved in, IBA; IEA

Genes annotated directly: involved in, IBA (4):
F1S0K0, LAGE3, LOC102166335, TP53RK
